palmitoyl-[acyl-carrier-protein] hydrolase activity
Homo sapiens, miEAA, miRPathDB GO Molecular function mature

microRNAs (1):
- hsa-miR-331-3p
